# dendritic cell differentiation

Organism: Homo sapiens
Source: miEAA, miRPathDB GO Biological process mature

microRNAs (2):
hsa-miR-21-5p, hsa-miR-574-3p
